# abnormality of the fundus

Organism: Homo sapiens
Source: Harmonizome dataset HPO Gene-Disease Associations
Set type: phenotype
Association: gene-phenotype associations by mapping disease genes to disease phenotypes
Measurement: association by data aggregation

Genes (714):
FLII MT-ATP8 SURF1 MTFMT MYD88 OCRL KLLN ATP6V0A2 FOXRED1 PCDH15 EIF2B3 TSC1 CRPPA DYNC2H1 SCN1A MT-TF PRPF6 ATXN2 NDUFA9 ST3GAL5 PEX12 CAV1 B3GLCT HEXB L2HGDH
SLC29A3 NHS TP53 TBL2 CEP290 LAMA1 MT-ND4 LPAR6 COX6B1 POMT2 RMRP AP1S2 TFG CFAP418 MYO5A DNM2 ANTXR1 TUBGCP6 TTC8 PEX11B MERTK GALNTL5 OPN1SW SMCHD1 DUX4
C4A VSX1 HLA-DPB1 MT-TP IKBKG CNGB1 TMEM126A MMACHC CLN3 CACNA2D4 PIGL STAT4 TWIST1 LRP5 TNFSF11 GNAS ERCC3 ALDH1A3 TINF2 ATXN1 SH3BP2 INVS COA5 TCTN2 IMPDH1
YAP1 HPS4 RRM2B PAX2 CNGB3 MKKS ARX SCN8A GNAQ FBN1 HBB GALC TYRP1 RPS6KA3 PLP1 ERCC6 SIX6 PDE6A FXN FAM111A COX7B ADA2 LHX3 MC1R GLI2
EIF2B5 SPG7 DNAJC19 ZNF469 GMPPA MAP2K1 MKS1 SLC52A2 IL11RA PRTN3 OFD1 COX20 MGP BBS9 CTC1 DHDDS LHX4 CDH3 KRIT1 PAX3 APOB IFT27 PDE6H IFT80 HPS5
GDF6 TSPAN12 MT-TE LAMB1 WDR19 PROS1 CYP27A1 DNM1L CRYBA4 NEU1 GNAT2 FGFR2 COL5A2 NDUFAF1 CDH23 CIB2 ABCD3 COL5A1 TFAP2A SLC7A14 EBP SAT1 RFC2 CACNA1F TIMP3
ASAH1 C19orf12 JAG1 SLC45A2 TIMM8A VPS13B CACNA1A SKI RBP4 SMPD1 WASHC5 CRX MT-TS1 NFIX RDH5 NMNAT1 OPN1MW ACOX1 RAX2 HCCS RAB27A MFRP GTF2IRD1 SPG11 BBS12
GUCY2D SEMA3E CTNS DNMT1 PEX13 PCYT1A AP3B1 EYS TUBB PTCH1 RET RNF216 TOPORS HMX1 GJA1 UNC119 ATRX COQ2 HADHB PAX6 HLA-B GRN MTO1 TBX22 MT-ND5
HSD17B10 LRP4 CDKN2A NDUFV1 PRPF31 MT-CYB SNX10 IGFBP7 IDUA RBP3 TTC21B NDUFS1 SLC25A15 ELP1 SNRNP200 SLC25A19 SH2B1 SACS KMT2D SLC37A4 RAB3GAP1 PROM1 GPR143 CLN6 DPM2
APOE GLA TSC2 FKTN ACTG1 UFD1 ETHE1 MT-CO3 UBE3B NDUFA11 SLC52A3 CHD7 CA4 B9D1 CTLA4 KLHL7 NDUFS4 NELFA KIF1B ABCC6 PRRT2 STT3B ATOH7 GP1BB PEX2
FBLN5 TWNK FRG1 ACVRL1 FAM161A PTEN DPM1 HESX1 GALNT3 CLRN1 KIF7 HIRA LRAT KRT71 TLR4 EDN3 HEXA NRL WRN CHST14 MITF APOC2 VHL NAGA SALL4
USH2A IMPG1 GDF2 MPLKIP LETM1 TPI1 CHN1 OCA2 ROM1 NDUFAF5 DOCK6 PRPH2 B3GNT1 SPATA7 PANK2 ERCC2 MT-ND6 BAZ1B MAK MAP2K2 CHSY1 BTD GCDH ABHD12 WDPCP
PIEZO2 CBS CST3 PDZD7 PDE6B HARS1 PPT1 SOST TBC1D20 SDHC FA2H ABCA4 PTF1A RB1 NDUFA12 PIK3CA MBTPS2 BMP4 NOTCH3 NUBPL ZFYVE26 GMPPB AKT1 GPIHBP1 TEAD1
BEST1 RXYLT1 PEX5 MED12 PEPD TERC SETBP1 MLPH ANKRD11 TGFB1 POMT1 OAT CLN5 TMEM231 AHI1 KIZ CRYAB ELP4 COL4A1 CA2 CHM CHEK2 VCAN TPP1 TTPA
GNA11 PEX26 PDE6D OPA3 HPS1 EPG5 PGK1 HGSNAT OTX2 RGR MT-TS2 FH IFT122 CC2D2A CABP4 FIG4 FZD4 SDHD FGFR1 RHO NF2 MAN2B1 MT-TW AMACR CEP41
GSS ASPA LCA5 CLIP2 MT-ND1 LARGE1 BBS7 LIMK1 DYNC2I2 B3GALNT2 IMPG2 MT-TH CAPN5 SOX3 MTRFR CTSD C12orf57 NDUFB9 KCNJ13 FASTKD2 ADAMTSL4 TACO1 PDSS1 NDP IFT172
ALMS1 EIF2B1 CDK4 FLCN ARSA MMUT NDUFAF3 AGK CASK NPHP1 IL23R CYP4V2 BBIP1 RPGRIP1L NDUFAF4 MCOLN1 PRCD HSD17B4 PRPF3 LZTFL1 MYO7A MVK CERKL CASR ADGRV1
ARL6 MOGS FKRP GATA2 BRAF RS1 PRKAR1A RIMS1 PEX3 GTF2I NR2E3 PORCN MLX BCAP31 CYP7B1 NR4A2 SMOC1 MTPAP PDE6G GATA3 ALG13 LIPH ACO2 PHYH PEX6
IGBP1 ACTA2 NDUFS8 SDHB EXOSC3 SLC19A2 TNFRSF11A AMPD2 MT-TQ KRT74 SOX10 POT1 AGXT ARVCF DHCR7 RECQL4 ACTB CTNNB1 SDCCAG8 PEX7 CDKN2B NDUFAF2 BBS2 PEX19 ALG3
TBC1D24 SLC35A2 COL9A3 TUBA8 NDUFA1 PET100 PCK1 BBS1 RP2 STAMBP FSCN2 CNNM4 SMAD4 TBX1 ENG SOX2 NPHP3 PRDM16 COX15 TMCO1 ERF ANK1 ZNF513 FGF23 LRP2
PSAP OPA1 HPS6 NDUFS7 TUB USH1C RAB18 CDHR1 SAG ERCC1 TNFRSF11B KIF11 ARL2BP GJC2 DYNC2I1 SLC25A4 PDE6C ALDH3A2 KRAS AIPL1 WFS1 KL PROP1 TYR FLNB
NDUFA10 TMEM237 MT-CO2 FGFR3 PCARE WWOX RAI1 MT-TK MEFV CTSA RPE65 NOD2 TRPM1 NAA10 RLBP1 GNPTAB POMK COX10 WHRN CP TMEM216 NDUFB3 RD3 APC GUCA1B
COL18A1 POMGNT2 KDM6A NDUFS3 EFEMP1 BCS1L ATP1A2 CLDN19 PEX14 SUCLA2 TULP1 PRPF8 NDUFV2 SIL1 POLG BBS5 SDHA EPHA2 TMEM67 PEX10 CLCN7 PMM2 COL1A1 DPYD USH1G
RAB28 ZNF423 NDUFS6 AAAS RPGRIP1 STUB1 CEP164 CLCN2 ELOVL4 PROKR2 SEMA4A CISD2 NUP62 TSFM DKC1 PRDM5 IFT140 MT-CO1 NBAS POU1F1 VSX2 HHAT PNPLA6 NALCN EIF2B4
SNAP29 POMGNT1 COL9A2 CSPP1 RP1 TERT NLRP3 NIPBL CCDC22 NEK2 FANCB NDUFAF6 PLA2G6 IL10 IQCB1 LPL G6PC1 BLOC1S3 SLC12A6 DTNBP1 WNT3 TMEM114 GUCA1A GABRD CREBBP
MT-ND2 ADAM9 CNGA1 RAB23 RBM10 PRPS1 RPIA AUH BLOC1S6 COL11A1 CDKN2D MT-TL1 FNBP4 CCNQ IL12B ATIC IDS LYST IDH3B CLCNKB COMT EIF2B2 TRIM37 BBS10 KCNAB2
EDNRB P3H2 DDX11 MFSD8 RDH12 FGF3 PRPF4 SUMF1 MFN2 NR2F1 HADHA HSD11B2 ERCC5 ERCC8 PEX1 UCHL1 DDHD2 C1QTNF5 NT5C2 NDUFS2 ATXN7 ATP1A3 PITPNM3 TCIRG1 TREX1
COL9A1 RAB3GAP2 PLOD1 GLB1 PEX16 CRB1 TMEM98 GDF3 NDUFA2 BCOR B9D2 TBC1D7 COX14 ASXL1 FLVCR1 NSD2 ZNF592 NPHP4 ERCC4 TMEM138 POLR3A TUBB4A OPN1LW ELN PTPN22
RP9 SALL1 BBS4 MTTP GGCX SLC38A8 MEF2C TRIM32 COL2A1 POC1B INPP5E RPGR IL12RB2 PDHX

Link: http://compbio.charite.de/hpoweb/showterm?id=HP:0001098
